# SW1573

Organism: Homo sapiens
Source: Enrichr library DepMap WG CRISPR Screens Sanger CellLines 2019
Set type: genes whose CRISPR knockout reduces the fitness of a cancer cell line
Resource: https://depmap.org/

Genes (331):
AARS2, ACIN1, ACLY, ACTB, ACTR1A, AHCYL1, AIRIM, AK2, AK4, AMD1, AMY1B, ANKRD36, ARFRP1, ASB17, ASCC3, ATL2, ATP2C1, ATP5F1B, ATP5MGL, ATP5PB, ATP5PD, ATP5PO, ATP6V0E1, BAK1, BCS1L,
BORA, BPTF, BRAP, BTBD7, C12orf75, C19orf53, C5orf15, C6orf89, CARS2, CCDC25, CCNB1, CCNL1, CDH11, CDIPT, CDK6, CELSR2, CEP55, CEP85, CFLAR, CHCHD1, CHCHD2, CHCHD3, CMC1, COA5, COQ4,
COX10, COX20, COX4I1, COX5A, COX5B, COX6C, CRIPTO, CRLS1, CSTF1, CTAGE9, CTNNB1, CYB5B, CYCS, DDT, DDTL, DDX28, DDX3X, DDX51, DDX55, DHPS, DHX33, DIS3, DNAJC11, DNM1L, DPAGT1,
DPCD, EEF2KMT, EIF4G1, EIF4G2, EMC7, EP400, FAM168A, FAM25A, FAR2, FARS2, FECH, FNTB, GABPB1, GATB, GET3, GET4, GFER, GFM1, GMNN, GNB1L, GOLT1B, GPATCH1, GPHRA, H2BC12, H2BC21,
HEATR3, HEPN1, HIGD2A, HMGB3, HMGN5, HSCB, HSD17B10, HSD17B4, HSP90B1, HUWE1, IDH3A, IDI1, ISCA1, ITGAV, ITGB5, KCTD10, KRTAP5-8, LARS2, LCE2B, LGALS9C, LIMS1, LMNA, LSM14A, LYPLA1, MARS2,
MBTPS1, MBTPS2, MCPH1, MDM2, MED19, MED26, MED29, MED8, METTL17, MICOS10, MIPEP, MLST8, MPHOSPH6, MRGBP, MRPL10, MRPL11, MRPL15, MRPL16, MRPL17, MRPL18, MRPL19, MRPL20, MRPL21, MRPL22, MRPL23,
MRPL27, MRPL28, MRPL3, MRPL37, MRPL38, MRPL4, MRPL40, MRPL41, MRPL42, MRPL43, MRPL44, MRPL45, MRPL46, MRPL47, MRPL48, MRPL50, MRPL55, MRPL57, MRPL58, MRPL9, MRPS11, MRPS12, MRPS17, MRPS18A, MRPS2,
MRPS22, MRPS24, MRPS25, MRPS28, MRPS31, MRPS33, MRPS34, MRPS35, MRPS5, MRPS6, MRPS7, MTG2, MTIF2, MTPAP, MTRF1L, MTX2, MYH9, MYL12A, MYRF, NAA25, NARS2, NBAS, NDC1, NDUFA11, NDUFA13,
NDUFA3, NDUFA5, NDUFA6, NDUFA8, NDUFA9, NDUFAB1, NDUFAF8, NDUFB1, NDUFB4, NDUFB7, NDUFS1, NDUFS2, NDUFS5, NDUFS7, NDUFS8, NDUFV1, NELFA, NOC3L, NOC4L, NOL11, NOP2, NOP53, NRBF2, NUTM2F, NXF2,
NXT1, PA2G4, PAF1, PARS2, PDCD2, PDSS1, PFDN5, PFN1, PINX1, PNISR, PNKP, POLR1D, POLR1E, POLRMT, POTEG, PPP1R14B, PPP2CA, PRAC1, PRAMEF1, PRP4K, PSAT1, PSMG1, PTK2, PTMA, PTMS,
RAB18, RAB1A, RARS2, RNF103-CHMP3, RPL26L1, RPL36AL, RPN1, RPN2, RPS19BP1, RPUSD4, RRAGA, RTCB, RTTN, SACK1D, SARS2, SART1, SCAP, SCG5, SCGB1C1, SEC63, SHQ1, SIGLEC11, SKP2, SLC25A26, SLC25A38,
SMS, SNAP23, SOD2, SREBF1, SRP72, SRPRB, SSBP1, SSX1, SSX3, SUGT1, SUPT4H1, SVBP, TARS2, TBP, TEFM, TFB2M, TFDP1, TMEM242, TMEM258, TMEM41A, TOE1, TOMM20, TPI1, TRAPPC13, TRIM48,
TRIP13, TRUB2, TSEN2, TTF2, TUBG2, TWNK, UBE2S, UBIAD1, UQCR10, UQCRB, UQCRC1, UQCRC2, UQCRH, UQCRQ, UROD, USP7, VCX, VCX2, WDR55, WDR74, WNK1, YAP1, YARS2, YPEL5, YWHAE,
ZNF141, ZNF236, ZNF273, ZNF559, ZNF574, ZNF705D
